# metal resistance: increased (iron(3+))

Organism: Saccharomyces cerevisiae S288C
Source: Saccharomyces Genome Database phenotype annotations

Genes whose perturbation gives this phenotype (1):
- SIT4 (type 2A-related serine/threonine-protein phosphatase SIT4): null, classical genetics, resistant to FeCl3 PMID:18394190

Parent terms: is a metal resistance: increased
